# 16751804-Table2

Organism: Homo sapiens
Source: Harmonizome dataset GeneSigDB Published Gene Signatures
Set type: PubMedID
Association: gene-PubMedID associations by PubMedID of publication reporting gene signature
Measurement: association by data aggregation

Genes (8):
MTERF4, MMP16, MAF, SLC30A7, APPBP2, ZBTB10, PIAS1, ATXN3

Study: PMID:16751804
Link: http://genesigdb.org/genesigdb/signaturedetail.jsp?signatureId=16751804-Table2
